Organism: Drosophila melanogaster
Source: FlyEnrichr library GO Molecular Function 2018
Set type: genes annotated to a Gene Ontology molecular function

Genes (22):
- ari-2 (ariadne 2)
- SCCRO4 (Squamous cell carcinoma-related oncogene 4)
- CG12362 (uncharacterized protein)
- Diap1 (Death-associated inhibitor of apoptosis 1)
- CG44271 (uncharacterized protein)
- Uev1A (Ubiquitin-conjugating enzyme variant 1A)
- CG32369 (uncharacterized protein)
- rpr (reaper)
- CG33144 (uncharacterized protein)
- p53 (p53)
- park (parkin)
- ben (bendless)
- sinah (sina homologue)
- Aos1 (Activator of SUMO 1)
- sina (seven in absentia)
- nopo (no poles)
- Rpn10 (Regulatory particle non-ATPase 10)
- SCCRO3 (Squamous cell carcinoma-related oncogene 3)
- ari-1 (ariadne 1)
- CG2681 (uncharacterized protein)
- SCCRO (Squamous cell carcinoma-related oncogene)
- CG3356 (uncharacterized protein)

Set: ubiquitin conjugating enzyme binding (GO:0031624)
